Brachydactyly
Homo sapiens, Enrichr library DisGeNET

Set type: genes associated with a disease
Resource: https://www.disgenet.org

Genes (203):
ACAN ACSL3 ADAMTS10 AFF4 AHSG ALX3 ANTXR2 ARHGAP31 ARID1A ARL6 ATP6V1B2 ATP7A ATRX B3GLCT BBIP1 BBS1 BBS4 BBS5 BGN BMP4 BMPR1B BPNT2 BRAF C12orf57 CANT1
CEP120 CHST3 CHSY1 CILK1 CITED2 COL10A1 COL11A1 COL11A2 COL2A1 COMP CPLANE1 CRIPT CRYGD CSNK2A1 CTSK CWC27 DCAF7 DCPS DEAF1 DLL4 DOCK6 DVL1 DVL3 DYNC2H1 DYNC2I1
DYNC2I2 DYNC2LI1 DYNLT2B EFNB1 EHMT1 EIF2AK3 EOGT ERF ESCO2 EVC EVC2 EXTL3 FAM111A FBN1 FGD1 FGF9 FGFR2 FGFR3 FLII FLNA FLNB FRAS1 FTO FZD2 GABRD
GATA4 GATA5 GATA6 GDF1 GDF5 GHR GJA5 GLI3 GNAS GPX4 HDAC4 HLA-DRB1 HOXA13 HOXD13 IFT122 IFT140 IFT172 IFT43 IFT52 IFT80 IHH INPP5K INPPL1 INSR IQSEC2
ITGB6 JAG1 KAT6B KCNAB2 KCNB2 KCNJ2 KDM5C KIF7 KRAS LBR LMNA LONP1 LTBP2 LTBP3 LZTFL1 MAP2K1 MAP3K7 MEGF8 MIR17HG MKKS MRPS16 MYMK NBAS NIPBL NKX2-5
NKX2-6 NLRC4 NLRP3 NOG NOTCH1 NOTCH2 NPR2 NXN OFD1 PADI4 PAPSS2 PAX3 PCNT PCYT1A PDE3A PDE4D PDGFRB PITX1 PLXND1 POC1A POGZ POP1 PORCN PPM1D PRDM16
PRKAR1A PRMT7 PTCH1 PTCH2 PTDSS1 PTH PTHLH PTPN11 RAB23 RAI1 RB1 RBPJ RERE REV3L RMRP RNU4ATAC ROR2 RPS6KA3 RUNX2 SDCCAG8 SH3PXD2B SHOX SIL1 SIN3A SKI
SLC26A2 SLC35D1 SLURP1 SMAD4 SMARCA2 SMC1A SMC3 SNX14 SPART SPECC1L SRCAP STAMBP SUFU SYK TBL1XR1 TBX15 TCTN3 TGFBR2 TRIO TRPS1 TRPV4 TTC21B TWIST1 WDR19 WDR35
WNT5A YY1AP1 ZFPM2
